Organism: Mus musculus (genes given as human orthologs)
Source: Harmonizome dataset ENCODE Histone Modification Site Profiles
Set type: histone modification site profile
Association: gene-histone modification site profile associations by modification of histone near gene in cell line
Measurement: histone DNA-binding by ChIP-seq

Genes (43):
- ACTR10 (actin related protein 10)
- ARHGEF40 (Rho guanine nucleotide exchange factor 40)
- ASPG (asparaginase)
- ATF7IP (activating transcription factor 7 interacting protein)
- CDK11B (cyclin dependent kinase 11B)
- CGGBP1 (CGG triplet repeat binding protein 1)
- CIART (circadian associated repressor of transcription)
- DCP1B (decapping mRNA 1B)
- FSAF1 (40S small subunit processome assembly factor 1)
- GNPAT (glyceronephosphate O-acyltransferase)
- HBG2 (hemoglobin subunit gamma 2)
- IQGAP3 (IQ motif containing GTPase activating protein 3)
- IRAK4 (interleukin 1 receptor associated kinase 4)
- KDM3A (lysine demethylase 3A)
- KIF26A (kinesin family member 26A)
- KPRP (keratinocyte proline rich protein)
- KRTAP3-1 (keratin associated protein 3-1)
- LBX1 (ladybird homeobox 1)
- LHFPL7 (LHFPL tetraspan subfamily member 7)
- MAML2 (mastermind like transcriptional coactivator 2)
- MIR203A (microRNA 203a)
- MROH2A (maestro heat like repeat family member 2A)
- OASL (2'-5'-oligoadenylate synthetase like)
- OR9K2 (olfactory receptor family 9 subfamily K member 2)
- POGZ (pogo transposable element derived with ZNF domain)
- PRDX3 (peroxiredoxin 3)
- PUS7L (pseudouridine synthase 7 like)
- SCG3 (secretogranin III)
- SH3GL2 (SH3 domain containing GRB2 like 2, endophilin A1)
- SIPA1L2 (signal induced proliferation associated 1 like 2)
- SLC12A6 (solute carrier family 12 member 6)
- SMIM13 (small integral membrane protein 13)
- SOX11 (SRY-box transcription factor 11)
- SP110 (SP110 nuclear body protein)
- SUCLG1 (succinate-CoA ligase GDP/ADP-forming subunit alpha)
- TMEM216 (transmembrane protein 216)
- TSLIG3C (tRNA splicing ligase complex subunit 3C)
- TTC24 (tetratricopeptide repeat domain 24)
- UBE2K (ubiquitin conjugating enzyme E2 K)
- UGT1A1 (UDP glucuronosyltransferase family 1 member A1)
- YES1 (YES proto-oncogene 1, Src family tyrosine kinase)
- YTHDF3 (YTH N6-methyladenosine RNA binding protein F3)
- ZNF317 (zinc finger protein 317)

Gene list: H3K9me3_MEL cell line_mm9_2
